commitment complex
Drosophila melanogaster, Gene Ontology annotations

A spliceosomal complex that is formed by association of the U1 snRNP with the 5' splice site of an unspliced intron in an RNA transcript.

Identifier: GO:0000243
Parent terms: is a U2-type spliceosomal complex
Aspect: cellular component
Evidence codes: IBA biological aspect of ancestor; IEA electronic annotation

Genes annotated directly (1):
- snRNP-U1-C (small ribonucleoprotein particle U1 subunit C): part of, IEA

Genes annotated directly: part of, IBA (5):
- LS2 (Large Subunit 2)
- Prp39 (pre-mRNA processing factor 39)
- SmD1 (Small ribonucleoprotein particle protein SmD1)
- SmD3 (Small ribonucleoprotein particle protein SmD3)
- U2af50 (U2 small nuclear riboprotein auxiliary factor 50)
